GO term: positive regulation of ERBB signaling pathway
Species: Rattus norvegicus
Database: Gene Ontology annotations
Description: Any process that activates or increases the frequency, rate or extent of ERBB signaling pathway.
Identifier: GO:1901186
Synonyms: activation of EGF receptor family signaling pathway; activation of ErbB signaling; activation of ERBB signalling pathway; positive regulation of EGF receptor family signaling pathway; positive regulation of ErbB signaling; positive regulation of ERBB signalling pathway
Parent terms: is a positive regulation of signal transduction; is a regulation of ERBB signaling pathway
Regulates: positively regulates ERBB signaling pathway
Child terms with annotated genes: positive regulation of epidermal growth factor receptor signaling pathway (32); positive regulation of ERBB3 signaling pathway (1)
Aspect: biological process
Evidence codes: ISO sequence orthology

Genes annotated directly (1):
- Rbpj (recombination signal binding protein for immunoglobulin kappa J region): involved in, ISO

Further genes annotated to more specific terms (33):
- Adra2a (adrenoceptor alpha 2A)
- Arhgef2 (Rho/Rac guanine nucleotide exchange factor 2)
- Agr2 (anterior gradient 2, protein disulphide isomerase family member)
- Hip1r (huntingtin interacting protein 1 related)
- Hap1 (huntingtin-associated protein 1)
- Rala (RAS like proto-oncogene A)
- Cnot9 (CCR4-NOT transcription complex subunit 9)
- Ccdc88a (coiled-coil and HOOK domain protein 88A)
- Shkbp1 (Sh3kbp1 binding protein 1)
- Afap1l2 (actin filament associated protein 1-like 2)
- Gper1 (G protein-coupled estrogen receptor 1)
- Adam17 (ADAM metallopeptidase domain 17)
- Esr1 (estrogen receptor 1)
- Plaur (plasminogen activator, urokinase receptor)
- Sos1 (SOS Ras/Rac guanine nucleotide exchange factor 1)
- Hip1 (huntingtin interacting protein 1)
- Spry2 (sprouty RTK signaling antagonist 2)
- Plau (plasminogen activator, urokinase)
- Mmp9 (matrix metallopeptidase 9)
- Esr2 (estrogen receptor 2)
- Agt (angiotensinogen)
- Tgfb1 (transforming growth factor, beta 1)
- Dgkd (diacylglycerol kinase, delta)
- Faslg (Fas ligand)
- Antxr1 (ANTXR cell adhesion molecule 1)
- Mir29a (microRNA 29a)
- Neu3 (neuraminidase 3)
- Rtn4 (reticulon 4)
- Pde6h (phosphodiesterase 6H)
- Pde6g (phosphodiesterase 6G)
- Ralb (RAS like proto-oncogene B)
- Fbxw7 (F-box and WD repeat domain containing 7)
- Sack1b (scaffolding CK1 anchoring protein B)
